Relations of Homo sapiens P2RX3 in MSigDB transcription factor motif sets, through Pathway Commons

P2RX3 has its expression controlled by ATF3; CUX1; PAX4; SOX9.